spinal cord neural tube
Danio rerio, FishEnrichr library Anatomy GeneRIF Predicted zscore

Set type: genes predicted for the term from their co-expression with genes already linked to it

Genes (33):
ascl1a, ascl1b, bhlhe22, cdh2, col4a5, col4a6, dbx1b, dla, dmbx1a, dtnba, egfl6, epha4a, fgfr2, gap43, gsk3ba, gsx1, hoxd4a, isl2a, mdka, mef2ca, meis1b, neurog1, nr2e1, nr2f1a, otpb,
pou3f2b, robo2, rpl36, slc6a5, stac3, stmn2b, vim, zeb1b
